# histone H3-K4 methylation (GO:0051568)

Organism: Caenorhabditis elegans
Source: WormEnrichr library Coexpression Predicted GO Biological Process 2018
Set type: genes predicted for the term from their co-expression with genes already linked to it

Genes (54):
- ung-1 (Uracil-DNA glycosylase)
- lin-54 (CRC domain-containing protein;Protein lin-54)
- top-1 (DNA topoisomerase 1)
- zen-4 (Kinesin-like protein)
- cyy-1 (Cyclin-Y)
- lin-53 (putative histone-binding protein lin-53)
- hmg-1.2 (High mobility group protein 1.2)
- dpff-1 (Zinc finger protein dpff-1)
- ari-1.2 (RBR-type E3 ubiquitin transferase)
- swan-1 (WD_REPEATS_REGION domain-containing protein)
- mdf-2 (HORMA domain-containing protein;Mitotic spindle assembly checkpoint protein MAD2A)
- jmjd-2 (Lysine-specific demethylase 4)
- cyb-1 (G2/mitotic-specific cyclin-B1)
- asd-1 (RRM domain-containing protein)
- rsp-6 (putative splicing factor, arginine/serine-rich 6)
- ham-3 (SWI/SNF chromatin-remodeling accessory subunit 1)
- rfc-3 (Replication factor C subunit 3)
- pen-2 (Gamma-secretase subunit pen-2)
- sorf-1 (Suppressor of organelle fusion 1)
- mis-12 (uncharacterized protein)
- npp-18 (Nucleoporin SEH1)
- rsp-4 (putative splicing factor, arginine/serine-rich 4)
- pcn-1 (Proliferating cell nuclear antigen)
- pbrm-1 (Bromo domain-containing protein;HMG box domain-containing protein)
- cdk-4 (Cyclin-dependent kinase 4 homolog)
- kle-2 (Condensin-2 complex subunit kle-2)
- snfc-5 (SWI/SNF Subunit INI1 DNA binding domain-containing protein)
- bir-1 (Chromosomal passenger complex protein bir-1)
- sam-4 (BLOC-1-related complex subunit 5)
- mcm-7 (DNA replication licensing factor MCM7)
- set-1 (Histone-lysine N-methyltransferase set-1;SET domain-containing protein)
- ssup-72 (RNA polymerase II subunit A C-terminal domain phosphatase ssup-72)
- cdk-1 (Cyclin-dependent kinase 1)
- rsp-2 (putative splicing factor, arginine/serine-rich 2)
- mrg-1 (Mortality factor related protein 1)
- cdl-1 (Histone RNA hairpin-binding protein)
- ubc-3 (UBC core domain-containing protein;UBIQUITIN_CONJUGAT_2 domain-containing protein)
- bub-3 (Mitotic checkpoint protein bub-3)
- cic-1 (Cyclin-C)
- hlh-2 (Helix-loop-helix protein hlh-2)
- lin-65 (ML domain-containing protein;RING-type domain-containing protein;uncharacterized protein)
- mdt-18 (Mediator of RNA polymerase II transcription subunit 18)
- dscc-1 (Sister chromatid cohesion protein DCC1)
- gfl-1 (YEATS domain-containing protein)
- kbp-2 (Mediator of RNA polymerase II transcription subunit 21)
- pola-1 (DNA polymerase)
- rpb-7 (DNA-directed RNA polymerase II subunit RPB7)
- efl-1 (E2F/DP family winged-helix DNA-binding domain-containing protein)
- pap-1 (Poly(A) polymerase)
- his-72 (Histone H3.3 type 2)
- mei-1 (Meiotic spindle formation protein mei-1)
- lin-37 (uncharacterized protein)
- hel-1 (Spliceosome RNA helicase DDX39B homolog)
- snrp-3 (U1 small nuclear ribonucleoprotein C)
